# ZNF529

Organism: Homo sapiens
Source: miEAA, miRTarBase mature

microRNAs (53):
hsa-miR-8071, hsa-miR-196a-5p, hsa-miR-4455, hsa-miR-130a-3p, hsa-miR-6894-5p, hsa-miR-513a-3p, hsa-miR-4296, hsa-miR-1277-5p, hsa-miR-3152-3p, hsa-miR-301a-3p, hsa-miR-454-3p, hsa-miR-6073, hsa-miR-301b-3p, hsa-miR-3664-5p, hsa-miR-3123, hsa-miR-648, hsa-miR-3658, hsa-miR-765, hsa-miR-144-5p, hsa-miR-7154-3p, hsa-miR-142-3p, hsa-miR-4322, hsa-miR-4457, hsa-miR-766-5p, hsa-miR-4671-3p,
hsa-miR-7852-3p, hsa-miR-7847-3p, hsa-miR-513b-5p, hsa-miR-5011-5p, hsa-miR-6867-5p, hsa-miR-574-5p, hsa-miR-3165, hsa-miR-3668, hsa-miR-147a, hsa-miR-513c-3p, hsa-miR-3606-3p, hsa-miR-130b-3p, hsa-miR-4265, hsa-miR-4666b, hsa-miR-644a, hsa-miR-590-3p, hsa-miR-190a-3p, hsa-miR-618, hsa-miR-7114-5p, hsa-miR-3924, hsa-miR-3666, hsa-miR-125b-2-3p, hsa-miR-134-3p, hsa-miR-6880-5p, hsa-miR-3911,
hsa-miR-223-5p, hsa-miR-584-5p, hsa-miR-4295
